# MP:0001819 abnormal immune cell physiology

Organism: Mus musculus
Source: Enrichr library MGI Mammalian Phenotype 2017
Set type: genes associated with a phenotype

Genes (10):
- Il33 (interleukin 33)
- Fcer1g (Fc receptor, IgE, high affinity I, gamma polypeptide)
- Birc3 (baculoviral IAP repeat-containing 3)
- Bcl10 (B cell leukemia/lymphoma 10)
- Npy1r (neuropeptide Y receptor Y1)
- Gpr65 (G-protein coupled receptor 65)
- Jchain (immunoglobulin joining chain)
- Ly96 (lymphocyte antigen 96)
- Pik3cg (phosphatidylinositol-4,5-bisphosphate 3-kinase catalytic subunit gamma)
- Cgas (cyclic GMP-AMP synthase)
